# HINFP

Organism: Homo sapiens
Source: Harmonizome dataset JASPAR Predicted Human Transcription Factor Targets 2025
Set type: transcription factor
Association: target gene-transcription factor associations predicted using known transcription factor binding site motifs
Measurement: association by computational motif search

histone H4 transcription factor. This gene encodes a transcription factor that interacts with methyl-CpG-binding protein-2 (MBD2), a component of the MeCP1 histone deacetylase (HDAC) complex, and plays a role in DNA methylation and transcription repression. Alternatively spliced transcript variants have been found for this gene.[provided by RefSeq, Aug 2011] (NCBI Entrez Gene Database, 25988)

Genes (2500):
GOLGA8A, SLC39A13-AS1, TARBP1, TBCD, ST20-MTHFS, UBL4A, PABPC1L2A, HES6, ENOSF1, RORA, SCO2, COG1, ZNF367, RRP12, PGAM4, FAM174C, ASMTL, H4C15, TCF15, NRCAM, RCAN1, KMT5B, KLHL21, NUDT3, PPP3CA,
PPP2R3B, AGPAT3, AFDN, UBALD1, MKI67, FAHD1, GNA11, PXDC1, DCHS1, RRBP1, FAM110C, GRB10, GABBR2, SMAD2, IL20RA, VPS9D1, COL18A1, MTA3, SUMO2, MAP6D1, LY6H, LRIG1, MPC1, TXNDC5, TBC1D24,
HAGH, KCNK9, USP48, PLPPR3, CHD6, RBM15, USF2, GIT1, ALYREF, RNF175, OTUD7A, RNF187, GNAQ, KCNG3, FAM181B, FOXK2, ENTREP2, GBX2, MIA3, NFATC1, RABEP1, RNPC3, IGDCC3, SYDE2, ANKRD9,
ABO, PKD1, ATP2B1, RIMKLA, FLT4, HECTD4, PGRMC2, ATG4B, THAP4, MRPS34, CNKSR3, SLTM, SLC38A2, WIPF1, GPR153, LARP4B, TMEM80, NOTCH2NLB, JAG2, SIGIRR, PDXK, EDF1, UBE3C, RNF157, TCFL5,
JUND, LPCAT4, SLC25A1, CDK2AP1, SLC25A23, TPMT, PRKCA, EFNB2, PXDN, WNT6, ZNF318, KATNAL2, CDT1, ABR, CAMSAP1, KDM5B, NCOA3, RAB11FIP3, PABPC1, DLGAP1, BEGAIN, RAP1GDS1, PRDM12, IRF2BP2, DOC2B,
R3HDM2, NXN, ANKRD44, NAPSA, CBLN1, CHST10, TUBGCP3, HNRNPUL2, ITGB1BP1, GTPBP6, NR6A1, ABCA2, KLF16, PUSL1, BNC1, ZNF12, SMIM44, IQSEC1, SUCLA2, FRAT2, BOLA2B, CARD10, DOK7, UBE2G1, RNF208,
FNBP1, LZTS1, DDX51, NOC4L, GDF7, LONP1, ANKRD13B, ATOX1, NKX1-2, DENND6B, RIPK2, TMEM130, SSX2IP, SMURF1, COMMD3-BMI1, LRIG3, RASGEF1A, IRS2, KDM1B, PITPNM3, NHSL3, RPS6KA3, NUP153, GAS1, FNDC4,
FBXO5, PWWP2B, CASP3, LAMA1, QRICH2, DIP2C, KCNA7, C8G, FBXW5, HDGFL3, TPPP, RANBP9, HCN4, SULT4A1, TAF5L, VAV2, TIMM13, DLGAP2, GPR135, ASPNAT, RAN, PTPN9, USP6NL, STK39, MAP3K1,
RAPGEF1, HID1, POLGARF, CLTB, PRSS12, ETV6, TGOLN2, RGS7, SETD5, TIGD5, ADCY9, SLC30A4, TCF3, USP24, RPL15, NME3, DDTL, NUP210, FBXO36, ELFN2, CCDC85C, ICOSLG, DCBLD2, CMIP, SIK2,
FOXA1, EIF4E3, GRID1, SCARF2, PLEKHH3, GPR143, PDE7A, HMX1, FEM1C, LRRC4, SEMA6B, LRRN1, NRG3, GPLD1, LRRN2, JPH1, TTC9C, FAM240C, IFT81, CPSF3, FZD8, TRAPPC5, REEP5, SHROOM1, WDFY3,
LMF2, SYCP2, MCTP1, UBTD2, SMIM10L2B, PPP1R13B, MYDGF, SFRP1, ZBTB17, TRAF3, ATP5PF, FXYD6-FXYD2, ANKRD10, ZBED4, SOAT2, SMCO4, FRAT1, NRAS, RUNX1T1, DGKI, ABCC4, SH2D7, ZYX, SNX14, CHSY1,
INPP5K, LYPLA1, EPOP, ELF4, KHK, ELOVL2, ABHD17A, KCNK12, TNIP2, STON2, U2SURP, NPTX1, CCNI, MCOLN3, PTPRA, PATZ1, NPAT, TMEM245, TRAK1, CBX4, FGF4, S1PR2, MED14, HSPH1, APOLD1,
MEGF11, TIGD3, UNC13A, FOXRED2, CNTN3, METRNL, PCDH8, GRIN3B, CADPS2, HNRNPC, FOSL2, PEX26, SRP14, EEIG2, PITPNA, PROB1, MEX3D, ARHGAP39, DUSP8, CTDSPL, MXD4, DNMBP, SOX8, LMF1, NUP43,
CHST9, MACROD1, MOGS, PTAR1, PPP1R3D, PSMA7, PSIP1, PRDM10, POU3F1, FBXO21, PRDM4, SYT7, CD24, SYNC, SOCS1, ZNF653, MMP23B, ZNF547, PPHLN1, YAF2, DGCR8, ZC3H7A, H2BC4, NLRP3, NPHS2,
LOC102724428, PITPNM2, ADRA2C, DPY19L1, GEMIN6, SRSF7, METTL3, LRRFIP1, NPTXR, PI4KA, MROH1, SEC16A, FBXL3, SHB, AGRN, NSMCE4A, ZNF511, ZCCHC2, ZNF644, NT5C2, RHOG, THRB, HDAC9, FAM78A, CAVIN1,
NACC2, POTEF, NR2F6, FBN1, SS18L1, NOL4L, ZNF511-PRAP1, GPBP1, PPIL6, NETO2, FGFR2, PRKAG2, IQANK1, RFX1, DENND5B, KLHL2, NIN, KLRG2, UFSP1, DICER1, TNFRSF18, TCTA, GAREM1, SDK1, PUS7,
ILRUN, BRD1, TET3, EXOSC6, NELFCD, SAMD1, DUSP7, PLK2, NKX2-4, TTC6, LIN9, DPEP3, TMEM250, MAP3K9, SHROOM2, PGGHG, DCAF5, GIPC1, RAB32, ABCD1, CRMP1, DCUN1D2, RHBDF1, SAMD10, SYCE1,
MAZ, SKA3, MRPL57, NANOS1, KCND3, TMEM132B, GSE1, SLC5A3, CREB1, IMMP2L, KCNMA1, GAK, BCKDK, RFLNA, UXT, ATL2, PIGA, CACNA1B, ZSCAN18, ETF1, CYTH1, CRAT, ZNF180, KBTBD4, TMEM187,
MAP7D2, GRIN2C, FAM120A, USP42, TALDO1, ANKRD39, ANKRD23, SPG7, ANKRD11, NELFA, MSL3B, HSDL1, DNAAF1, COL8A2, FBXL8, GSG1L, CEP19, HENMT1, TMEM178B, DGKE, FAM81A, HECW2, SOX21, ENTPD4, WRNIP1,
UCN, WNT7A, RCAN2, NDUFAF8, FOXQ1, TMEM134, BRD4, TIGD2, POLD2, TUSC1, TEAD1, H3C13, REEP1, PLXNB2, GVQW3, CASKIN1, BCL11B, ASB6, DYNLL1, GALNTL6, CORO2B, ACAA2, OTUD4, ING4, CRELD1,
KMT2B, DNMT1, DNLZ, ATP2A3, XRCC2, NEXMIF, TVP23C-CDRT4, RHOT2, ZC3H12A, HNRNPA0, VIPR2, EPHA6, AK8, TXNDC11, FNIP2, MAP3K5, DCP1A, TBC1D2B, KANSL1, NOTCH1, MFHAS1, RNF145, DPYSL4, ANKRD33B, HIPK2,
PRICKLE2, ARHGAP12, COPS9, ISM2, WIPI1, ZNF473, VRK3, RGCC, FZR1, ARHGDIA, TSR3, GNPTG, ADRA2B, ANKRD28, FGFR1, COLEC11, LETM1, COL23A1, LRIF1, WAPL, THEM6, CHKA, DYNC1LI1, SH3GL1, MMP15,
LPAR1, FRRS1L, NKIRAS1, SLC43A2, GMNN, RNF212, NOTO, FAM76B, TMEM200C, ASH1L, MSTO1, WNT2, SORT1, CRTC2, FBXL13, CCSAP, PHLDA2, DTX3L, OXCT2, PGM3, SUSD1, SLC30A1, BICD2, NKAIN1, PPP6R1,
FAT1, NCOA5, POLE3, RPUSD1, TRAP1, LTBP3, PRXL2C, SF1, TSC22D1, PNMA8B, MRPL41, INSYN2A, BHLHE23, RBM20, FAM24B, AATF, MESP1, DRAP1, TUBB4B, POLK, TMEM114, MAT2A, CITED4, BEND7, ASCC3,
TUBA1B, SLC25A6, BARX1, PAQR7, CLASP2, PDCD7, SHC2, MRPS35, IRS1, TMEM271, FAM246A, ERICH1, FMNL3, AGO2, MAP3K10, CERT1, ACAP2, GPCPD1, MPPE1, ARIH2, FOXO1, SRSF6, LRRC75A, TPTEP2-CSNK1E, RPRML,
SOX3, ACD, GGH, CELSR1, BCL2L13, RCOR1, ARL4C, FAM193A, ZPR1, PTBP3, ADAM23, TAPT1, PAQR9, CDK17, TCF20, HNRNPD, MARCHF3, SVIL, UBR7, POMGNT2, NHLRC1, NUDT15, HP1BP3, CELF5, BRF1,
SOS2, KDELR2, RTL6, EPHA2, ICA1, PYGB, ARHGAP32, SLC38A10, HNRNPDL, MORN1, PHPT1, TRERF1, CLIP1, VAX1, NAAA, OTUD1, STAU2, ABHD12, SLAIN2, ATP8B1, PSMG2, SPIRE1, HSPA8, CHCT1, POU6F1,
HDDC2, EVA1C, KIF13A, KIF21A, STBD1, NUBP2, LRRC37B, RAB8A, PHF10, BMP8B, RHEB, PHF1, MGARP, AUH, PHF13, PGLS, ARRDC1, LRP11, SUPV3L1, DBX2, PKDREJ, MGAT4B, KCNH2, SPIN2B, ENTPD2,
BCL7C, MAPKAPK2, GFOD1, PHIP, LY75-CD302, PGBD5, INSYN1, SERF2, MELTF, ODAD2, ARID4B, SCUBE1, PHLDA1, H1-10, CABLES2, CEP43, BCAR3, TCF24, SHC3, TRAF4, CKB, HS6ST1, ZDHHC21, NELFE, SKIC2,
ENOPH1, NINJ1, CUL3, WIPF3, SLC4A7, TIMP2, HNRNPU, GAB2, DENND5A, UBE2J1, IGSF9B, CCDC40, ACVR1C, ATP2B4, PLA2G12A, NFKBIA, PURG, CTTNBP2, MBD1, UCK1, WNT11, UBL5, FBXL12, CALM2, LHX4,
LBX2, PPP4R3A, SPRN, SIX5, FLII, DRD4, ITGA8, LRBA, PAQR4, SOBP, ZBTB22, HTR1D, BEX2, GNG7, GPC4, INTS3, NFKBIE, ZXDC, CD58, DNMT3A, AGTPBP1, ERO1A, SETBP1, CDKN1C, CCBE1,
ADGRG2, TBL1Y, PIEZO1, NSMCE1, HSF1, HAND2, IRF8, DHFR, PDLIM1, CHRAC1, PDS5A, ARSD, RIMS2, FOXO6, CDK2AP2, A4GALT, EDIL3, TEX10, PARD3, KIAA1614, KCNB2, UBL3, REPS1, LRRC56, SLC25A29,
BEND3, AKT3, TTLL12, PTPRS, RASEF, CSNK2A2, CTSD, FSTL1, MAP2K2, FOXD1, MAP4K2, DNASE1L1, TMEM141, SYT5, PNMA3, KIF5B, LYSMD3, BAIAP3, TGFB3, RBM4, ARFRP1, DRAM1, MYO1E, NCAPH2, LMBR1,
ADCY6, TRIM52, DNPH1, STARD9, COL5A1, UCP1, DLL1, IQGAP1, PKMYT1, ASNS, CPVL, TMEM275, ZDHHC3, PCLO, PROKR2, CD164, PDZD8, APBA1, SLC4A11, RNPS1, LAP3, TMCC1, PCIF1, MAF, DHRS1,
NOP9, RPS2, DSEL, SAPCD2, FOXP2, TMEM25, DDA1, EHD4, ZNF598, NPW, FAM13A, ZNF775, STK4, GXYLT1, TMEM158, EFR3A, ZMAT3, MRPL16, MTNR1A, SLC52A2, ABCC8, CPNE1, OSTF1, GABRD, C1QL1,
PRR23B, TEPSIN, IMPA1, HOOK3, KIF27, NFIL3, CMC4, BRCC3, TLCD3A, ONECUT1, SLC35A2, THAP12, SOD2, RPS29, DCTD, MCM5, ZNF778, LPCAT1, PROC, KLF15, POM121C, MBLAC2, LONRF2, FLOT1, SMIM12,
DGCR6L, HIBADH, DESI2, JMJD6, IFT38, ITSN2, APAF1, IKBIP, SMC1A, ARHGAP35, ANKS6, PRKCSH, JMJD4, PRR23C, ZNF639, RAB11FIP2, LMAN2, RPL8, SLC25A22, LKAAEAR1, ATM, KCNG2, OR3A2, HAPLN3, CACNG7,
DIDO1, SLC25A15, SERPINB9, ZNF181, PPDPF, APP, CTNND2, SSU72, PAXIP1, HES4, SPATA2L, VAMP8, GGCX, ADM, SLC43A1, RRM2B, CDH2, GPR161, ANKMY1, MED26, MFSD6L, HCFC1, DIO3, AKIRIN2, CFAP20,
ZNF236, MYLIP, ROCK1, SYNJ1, ULK2, MMD2, ZNF503, FBXL18, MMP28, SAFB2, COA8, TMEM220, PIK3R1, DUS1L, RAPGEF5, CRAMP1, HM13, CENPV, KATNAL1, ADAR, UBE2Z, P2RX5, NKX3-2, DUSP2, MRPS26,
PPP1R14B, PRKAA2, PLPP3, GSK3A, APBB1, CD47, ZIC2, HSBP1L1, SELENOW, PTCH1, TMDD1, FBH1, ATP5F1D, PSMA5, HS3ST5, ZC3HAV1L, SUPT20H, AP4M1, VPS54, TTC27, ZNF667, FGFR1OP2, ARRB1, ICA1L, TMEM150C,
ZNF622, ZSCAN1, NOM1, RRP1B, KLHL29, TXNDC15, CDC42BPG, WDR81, TMEM160, TRAF6, RAG1, TMEM200B, HUWE1, AGO4, PLSCR4, ATE1, CARD19, EGR1, WNT3A, FECH, CDYL2, DDX49, COPE, CACNA1H, OVCA2,
EMC9, EPHB2, MCRIP2, RPH3AL, MMP17, VEGFC, CTBP1, FAM163B, TMEM132D, LUC7L2, MSL3, UPF1, FAM169A, NEURL2, CWF19L1, BRSK2, ISYNA1, STAC2, C1QL2, KRABD3, TFEB, EXOC6B, TENM1, NKRF, LRRK1,
KCTD11, SERPINE2, ANKRD37, ALDH18A1, EXT1, IMPA2, TMEM185A, MAPK8IP2, FAF1, NDE1, MARF1, DENND2C, ADNP, KDM2A, LPAR2, KIAA1549, CHST14, PTK2, THAP7, HELZ, URGCP-MRPS24, ARX, CDCP1, IL1RN, TP73,
ELAC2, ZFYVE21, MAPK8, TPT1, PLXNA3, PTGR1, UBE2V2, RGS9BP, PLBD1, CCDC57, SLC35D1, OGFRL1, ZNF646, ZNF668, PTCHD1, TASOR, IRF6, BNIP3, ESYT2, SLC9A7, TMEM42, SUSD4, ARMC9, CHMP4B, ZNF724,
DENND4A, PLPP4, BRD10, SETX, PARP1, APPL1, PTPDC1, FN3KRP, ITGA9, ZFPM1, ISCA2, PRIMA1, SCRIB, PURB, FAM184B, ANPEP, DRC4, DOCK7, JAK1, PANK4, SCAF4, LEF1, ISG15, SIX2, FBXO45,
ABCB10, MTMR9, KIF2A, DUS3L, TBL3, GRTP1, CEP95, SVBP, TFRC, SGPP1, UTP6, CDKN2C, EBF4, TRPM3, MSANTD2, SFT2D1, CYRIA, CKS2, URB2, ZBTB11, ANO10, CNTNAP3, MAU2, ZDHHC11B, UBE3A,
KCTD10, UBE3B, ADAMTS17, DGAT1, NPC2, RPS6KA5, AUP1, SOWAHC, SEPTIN10, ANKRD17, RASGRP1, ZNF497, AASS, TFB2M, CNST, SLC17A7, ELOB, PDZD4, F2R, TEX30, DTNB, SLC66A2, BAD, ELL3, RWDD2A,
LAGE3, NANP, DNPEP, NAPB, SMPD2, ZFR, CTDP1, DPEP2, XPO6, SLC6A20, SNAP29, LHX3, ARL5A, PRTG, PPM1G, ELMOD1, STRBP, ITGA5, POPDC3, EN2, SMARCE1, MAD2L2, SAV1, H2AB2, WDR53,
ZNF704, ZDHHC14, ABITRAM, CUX1, ACTR1B, VSTM4, SNAP91, ZNF513, ZNF239, TSTD1, IRF2BP1, SYPL1, WDR37, POGZ, RBM26, IER2, STX10, LMX1A, RLN2, SH3GLB2, NPTX2, GON7, LENG1, TSHZ3, GINS1,
BACH2, HES7, GADD45G, CIAO1, TMEM127, MACO1, QRICH1, PIM3, PPP2CA, LGI2, PARD6G, MISP, KCNA3, ZNF692, NOXO1, JMJD8, IL15RA, BATF3, TLCD4-RWDD3, SP5, TTLL11, MANEAL, TMEM276, ADGRA3, FOXK1,
STRN4, HAND1, EIF2A, MED19, TBC1D9B, TSPEAR, MAPK11, DCXR, ZBTB18, PPP2R2C, HSPA5, MRPS18B, ZNF74, LEPROT, NCOA6, ERCC3, SPAST, TMEM242, NR4A2, CCDC71L, LRMDA, DHX9, BHLHE40, DNAL1, PTTG1IP,
MYCBP2, NPIPA2, PCGF6, TACSTD2, LOC102724560, CACUL1, LHPP, SRSF4, SLC7A14, RTKN, GFER, RNASEH2A, HOMER1, BCAS4, SPON1, GRSF1, PRKAR2A, CCDC82, JRKL, RBPMS2, FOXO3, PTBP1, ANKRD63, KCNH3, ARFGEF3,
ABCA3, GOLPH3, SLC7A10, MRPL12, LARP6, GSAP, SAYSD1, NRIP1, ARMH3, EPB41L4B, INAFM1, RNF115, CCDC6, CNIH1, XKR6, ZNF41, GLT8D1, ZDHHC20, COX4I2, KLF3, TNFRSF10D, OTULIN, HMGCS1, ABRAXAS2, GAS7,
KCNJ11, CELSR3, ARFGAP1, MYO5A, FTCDNL1, GLIS1, MZF1, PKN2, GLIPR2, ITPK1, MRPL36, PROK2, NPPC, TFDP2, JAG1, ZNF652, RNF19B, IARS2, FITM2, PANK3, MYO9A, ID2, KTI12, SPRED2, CDCA5,
ZFPL1, ANKRD24, DENND2D, CHTF8, DERPC, NAB2, LARP1, PEG10, SGCE, B3GALNT2, RAB40B, HOXA13, PHF2, GRM8, CEBPA, TJP1, NDN, COPS3, FBXL20, RNF103, PLCD3, HSPE1-MOB4, HSPE1, NRTN, GTF2A1,
YWHAH, GSDME, PAPSS1, CDIP1, IRX4, UBE2N, ADAMTS2, STAU1, RPL26, BNC2, CHML, FANK1, DHX32, EXPH5, IGFBPL1, ADAMTS1, BMP2, SRSF2, MYSM1, KLF13, HDHD3, FZD7, SMKR1, RFFL, FAHD2B,
GALR2, VPS37B, AURKAIP1, PSCA, DCTN4, SLC12A8, ANHX, SHISA2, SYNCRIP, GREB1L, KHSRP, SERTAD1, CDPF1, CHD1, GSTT2, SLC35E1, CAPN15, B3GALNT1, SQSTM1, GATA5, B3GALT6, PDF, BMAL2, ZNF517, TSPAN5,
ELMO1, KLHL11, PEAK1, SSH3, MCL1, TMEM179B, RAPH1, ZBTB2, LMBRD2, NFYB, CTXN1, ZDHHC17, RBFOX2, EHMT2, NBPF10, ENC1, CAMK2D, HLA-C, PDIA4, ALDH5A1, BOP1, CPT1B, LIMD2, OLFM2, GAB3,
ZXDA, ARHGAP21, TRADD, CSRNP2, PLEKHG4B, NCKAP1, KLF6, KBTBD11, BRD3, CARS2, ERCC2, GATD1, CXCL14, TPR, SLC25A37, SMARCA1, PSPC1, RGS12, MARCHF4, TNS3, PCBP3, CYB5R3, MAPRE3, DCDC2C, FAM219A,
PLXNC1, FNDC10, SHH, PRDX5, USP34, LRRC8E, MBOAT2, HIP1, PCDHA4, SRMS, SLC35G5, MTRR, CFAP90, CIMIP3, DPCD, ATP6V1E2, SLC35B2, NXPH4, HOXD8, USP12, ADGRB1, KLF4, FRG1, IHH, GPHRA,
CPLANE2, ACVR2A, KANSL1L, TMEM120A, MCPH1, GEMIN5, SMARCA4, PTPN3, PALM2AKAP2, KIF17, SRSF10, SEZ6L, POC1B-GALNT4, TPST1, EVL, SLC25A53, NDUFS5, CORO2A, SAMD14, GFI1, ANXA5, ABHD15, PNMA1, SACK1F, COL1A1,
PEBP4, LENG9, PSTPIP2, ENTPD5, BBOF1, TERT, ACAA1, CA12, SMIM29, CBX3, RAVER1, ZBTB21, NDUFA2, TSPY10, UBFD1, EARS2, ASPH, NT5DC2, TOX2, UBE2W, HHIP, AKAP7, MTFR1, APBB2, ATP8B4,
MN1, PIP4K2B, NR3C2, RASSF2, KL, AFG3L2, RASA3, CRLS1, CSNK1D, TLNRD1, AMELY, ECHDC2, PHRF1, CSAD, GFPT1, CFAP119, DOCK9, PCGF3, TRMT10B, ZNF786, TOMM20L, LUC7L3, RC3H2, RMC1, CPSF1,
NUCKS1, UBE2S, RNF170, UAP1, HYOU1, FAM78B, FBXO11, MAPK1, PSMB3, PCGF2, APMAP, FANCA, BTBD9, SHANK2, MANSC4, TDRP, IRAK2, VWA1, NEFM, SEMA7A, FXR2, ABCA5, CHERP, PIK3C2B, PRR23A,
MRPS22, FLNA, BCL2L11, FAM220A, SMIM10L3, OPRD1, LHX1, LMTK1, RNASET2, BAG5, DCAF12L2, RHEBL1, TXNRD3, OCA2, DACT2, CYFIP1, LLGL1, WDR45B, ASPM, MYO5C, UROS, BCCIP, NES, KREMEN2, WASHC2A,
WASHC2C, MACROD2, MRPS15, MEN1, DENND2A, SETD3, LRR1, FAM53B, GJA3, HFM1, GTF2H3, EIF2B1, CLTC, FOXO3B, CKLF, TK2, CKLF-CMTM1, PODXL2, SAP30L, ZBTB7A, ELL2, NANS, ASB13, SEL1L2, TAMALIN,
FN3K, GTF2H5, SERAC1, MAP4K3, SH3GL2, JTB, TRIM47, ST8SIA2, ASF1B, ANKRD16, NINL, MTA2, FASN, NHP2, RAB3IP, MT3, SCAF1, CARNMT1, CMTR2, ADAMTS16, MMP1, LRRC26, MATCAP1, KIF1C, GLI2,
TBC1D9, MAFA, FOXI3, NXF1, NIBAN1, HNRNPLL, EPB41L3, CDC34, CDK19, ESS2, SLK, TENT4A, ZSWIM9, ACO2, DOCK8, RPL3, CATSPERD, TRAM1, SLC7A8, GBX1, MMS22L, TM9SF3, NF2, AURKA, CRTAC1,
FGF22, MCU, MND1, CD1D, TBC1D17, IL17RA, GLG1, CHST12, FAM47E-STBD1, DOK6, SURF6, TMEM116, ADAM9, TM2D2, UCKL1, PRR5-ARHGAP8, ARID3B, UNC119B, FADD, GPX4, CADPS, CAB39, SYCE2, SORBS1, UBXN6,
ZNF10, SAP25, UBAC1, ANKRD52, PDIA3, TDRD12, RASGEF1C, SESTD1, PRB2, SCN3B, AKNAD1, CLCC1, NIPAL2, TADA3, ARPC4-TTLL3, TLE6, CCDC71, TP53RK, NECAB1, FBXO25, SEC61G, SLX1A, SLX1B, RNFT1-DT, IL6ST,
SETD6, MOCOS, SLC39A4, MAP6, ZNF846, FOXL2, CRYZL1, STK25, AKR1B10, PNCK, PLEKHG2, IL10RA, ZNF558, MBD3L1, ST3GAL2, HESX1, DUSP5, CERS3, NUP85, RAB4B, DERL3, ILDR2, MAEL, LRP6, ZDHHC9,
ARPC1A, LRP5, NARS2, MEI1, PIGN, RELCH, ALG2, SEC61B, HIC1, SLC45A4, TEN1, DFFB, CEP104, CCNF, ELAPOR2, FAM178B, LRRC20, FRMD4B, HOMER3, PPP1R3E, NCOA2, CDK11A, CDK11B, UBXN1, PHF23,
DPYSL5, CPTP, INTS11, OXTR, F8A3, HOOK2, VEZF1, PACS2, AKAP8, HMCN2, ENO1, ZNF445, PLEKHA7, NDUFB10, H2AZ1, DNAJC30, BUD23, KLF2, TMUB1, SMARCD2, KCNK13, VPS33A, PRSS35, RHCG, BAIAP2,
CCDC107, SCGB1D1, SHOX, SEC14L3, KIF11, IDE, ATXN10, TAL1, B4GALT4, TMEM47, CCNL2, FOS, WHRN, PPM1F, METTL26, KIAA1755, HEY1, KYAT1, MED13L, STX11, TRIM67, CC2D2B, GIPC3, PLCB3, RPRM,
CAPN5, TRIM36, PDLIM4, CHST1, BMP6, GNA13, TRIM27, MAN1C1, YWHAE, HUS1B, ITGB3, PTPN18, TESC, WWC2, CNIH2, PRELID3A, ALS2CL, RNF126, WAS, KCTD9, ENTR1, PPP1R35, EIF4E, HPRT1, TRANK1,
DLGAP3, COA1, POLA2, JPT2, PPP2R2D, ARL17B, RNF130, PLLP, SLC35B3, MIOS, DNAAF11, UST, POLR1A, ADM2, JARID2, TOP3B, MDC1, NUDT11, DRD1, DPF1, PPP1CC, SAFB, IPO8, PDPK1, CMTM7,
ARHGAP20, PPAN-P2RY11, FAM53A, CEP55, WDSUB1, TM2D1, RBMXL1, KYAT3, SPAG8, TMTC4, NKX3-1, SETD1B, ZNF783, STAM2, XKR5, ADRA1D, PTPRT, IVNS1ABP, KCTD7, SLCO6A1, KLHDC3, TADA1, CHMP2A, HOXA5, IL6ST-DT,
RAB6B, CYP27C1, ENOX1, TMEM150A, USP39, SEPHS2, BDKRB2, TUBB, POLDIP2, VMA12, DNER, SYPL2, ALG12, TUG1, MORC2, SRRT, APH1A, SOX12, QKI, SLX9, ANKRD29, PHAF1, PLXND1, SLC2A13, RSF1,
NSUN5, ANKRD36, RPL17-C18orf32, RPL22, BLCAP, LTO1, DOCK1, STK16, GLB1L, YBX3, SLC35E2B, HMGN1, WRAP73, PAPOLB, LRRC38, CAMK2N1, CYS1, TEX2, RB1, SYNJ2, CPLANE1, RGMA, SURF1, SURF2, FBXO48,
APLF, COMMD5, CCZ1B, BTG3, MRPS5, POTEI, POTEB3, TACR1, SLC7A1, LRRC3B, GRB2, SKIL, EME2, DBNDD1, SHISA8, SLC6A9, HMGB2, KIZ, OLIG3, RABGGTA, SSH2, EPB41L4A, SAAL1, TFAP4, SMG6,
RBBP7, DUSP16, MAPK12, BRAF, PBRM1, DPM3, ADAMTS7, EMC6, TAX1BP3, CIDEA, MTFR2, ARHGEF7, ZBTB12, CSKMT, SLC35H1, FOXF1, HNRNPF, EPS15, FGF3, UBE4B, EEIG1, OXT, ULK4, DIPK1C, TSG101,
SRD5A1, NSUN2, ARHGEF12, NHEJ1, NOG, DIABLO, CLIC1, KIAA1191, CCPG1, PIERCE2, ZC3H3, GGPS1, HS2ST1, CCDC42, COL1A2, MPP3, HACD1, MED15, TOR1B, PGP, RIC1, KIF4A, PDZD11, RPS6, PLXNB3,
ARMC7, TERB1, SNAPC4, GABPB1, KEAP1, NKAIN2, PRICKLE1, MCFD2, KLF14, PROCA1, SSR2, IRAK1, NUP93, ETV3, SALL3, NEK3, LNX1, ZZZ3, THAP2, TIMM22, VIPAS39, PANX2, ACSL1, CYTH3, NACC1,
TONSL, LGR4, PNKP, TMEM74, FZD9, TAFA5, SNED1, PALM, SLC7A2, IGDCC4, HS1BP3, DRC3, HERC2, XK, PTK6, KHDRBS2, MPHOSPH6, TGFB1, FOXI2, L1CAM, GLOD5, SPHKAP, C1QTNF12, BBS7, STARD7,
CACNA2D1, CRYBA2, FBXO33, IRX5, NKAIN3, NKAIN4, USPL1, PLCXD3, RAI2, CAMK1D, MAP3K4, C1QL4, LCMT1, SLC35B4, LMX1B, TWIST1, CCND1, CREBL2, MRTFA, CCDC87, CCS, DENND4B, MEPCE, EVI5L, LCMT2,
CCNT1, EZH2, HAPSTR1, WDR1, SRF, CPEB2, NCBP1, TSTD2, EIF1AX, PUM3, ZNF605, CHFR, TBX3, CRACDL, MRPL9, CFAP410, POFUT1, SUFU, TBCB, DARS1, POU4F1, COBL, DSC3, G3BP1, MRGBP,
BPNT2, FBXL6, ZNF148, NMRK1, MBNL3, EMD, FLOT2, EID2, ZNF329, BPTF, LRRC8B, RPL37, AHI1, CCDC174, IRX3, ACTL9, SLC7A4, BICDL2, PHACTR2, SLC16A10, PDE1B, ENO3, RNF228, TWF2, DNAJC28,
MCAM, PCYT2, RHOA, KCTD15, NSMF, HOXA4, CRYBG1, TLE3, DIRAS1, SLC26A1, GCLM, TMEM59L, FAM171A1, DNAH10, PSMB9, PSMB8, PSKH1, BNIP3L, RELN, KCNK17, LSM4, MAN2B2, TMEM65, TRIR, CRHR1,
FYN, THOC7, MYB, CLUL1, COLEC12, TRMT10C, KANK3, KAT2B, ASPDH, JOSD2, AP1S2, PARP12, MAP2K7, TLE4, RAB3GAP2, PPP2R3C, PTGES2, DLEU7, LAMTOR3, PLCXD1, TSSC4, FBXL14, ARHGEF3, ECE1, CNTNAP3B,
ZNF582, RNF24, FBXL16, BCOR, PLPP2, SH3KBP1, COIL, MTCH1, FYTTD1, SPESP1, RGS6, ZHX3, XPNPEP1, PIGZ, CCDC88C, KCTD13, NBAS, PCBD2, TMEM259, AAGAB, SPATA17, DDX42, FOXN3, APOB, CASK,
TRIM65, NHSL1, KCNQ2, NTN4, GREP1, PPP1R13L, LYNX1, WTIP, ACAP3, SIPA1L3, WDR87, CFL2, TMEM131, ESCO1, SVIP, TRIM33, TEKT4, PPP6R2, PAX6, KCNB1, ZNHIT2, ELF2, IRF2BPL, POLR2J3, KCNK5,
JAZF1, QTMAN, OTC, RPGR, BLACAT1, TMEM267, SCRN1, CFAP99, ZNF629, CCDC92, AKAP5, PPIA, CTNNAL1, GOLM1, ORMDL1, SOCS4, CEP57, TMBIM4, INA, KLHL13, N4BP2L1, LDLR, SZRD1, ZRANB3, POLR2E,
ARHGEF35, NDUFB11, CCNB2, STK10, MCRIP1, IRF7, ARHGEF11, ADAM10, TRIM7, CNN3, CHAMP1, ADAMTS9, PMEPA1, ST8SIA6, SKI, IDI1, GAS2L1, PRRC2A, MEF2B, BORCS8, BORCS8-MEF2B, SNRNP200, SPRED1, RNF8, CHKB,
TEAD4, NECAP2, ARL16, CPNE7, KRTCAP2, TRIM46, PDE4C, PARP2, DNAJC9, MYZAP, COPB1, ZCCHC14, GDF11, ANKRD34B, PARL, BSDC1, RNF44, GJA4, ARAP2, NACAD, MKRN1, SURF4, STKLD1, YTHDF1, ADA,
POFUT2, PLEKHA1, USP9Y, NR2C2, ORAI3, POLG2, CDHR3, ATXN7L1, GRHL1, TLE2, RRAGC, CD320, TUSC2, MARCHF6, PLEK2, MTCL2, ENGASE, RRAGD, CSNK1G2, RLN1, EPPK1, ZFP41, KPTN, RAB6A, QDPR,
ALK, RFK, TP53INP1, SYT10, SIRT6, TMX2, IGFBP7, POLR1B, E2F8, NAP1L1, IZUMO4, ARL2BP, GPRC5B, LUC7L, SMIM17, HSPA13, CHIC2, NDUFS6, ZFAND5, RILPL2, TLX3, C2CD4C, ATP2B3, DDHD1, MNT,
TNFSF4, MNX1, EIF4G2, ACBD4, PRDM8, VGLL3, VPS28, SLC25A24, PYM1, NOP56, SDC3, ZNF594, RHBDD1, PPP1R3B, CANX, HARBI1, HELT, LRRC4B, SLC9A3, ZNF57, PLIN4, PPP1R3F, ANAPC7, NEDD4, NIT2,
NEUROG2, LTB4R, MCC, SNX6, CIDEB, ZFTRAF1, ASF1A, GNAL, XYLT1, RIC8B, SYNE1, HECTD3, SLCO3A1, ACO1, CARMIL2, COCH, GPRIN1, SDR16C5, NECTIN1, TANC2, PRKX, RHOC, BCLAF1, VPS36, SF3A1,
GPC1, YPEL3, POLR3C, TMUB2, CRY1, GART, FOXF2, TAF4, TBX18, DYNC1LI2, IRS4, NCAM2, ZNF229, PBX4, RNF152, PFN4, NAP1L4, CCDC166, CPOX, HIBCH, KPNA3, KCNK3, CBX7, CEBPB, HYCC1,
NKX6-2, SLC15A4, B3GNT7, TTLL7, SF3A2, DDX41, SLC6A7, MMAB, SGCB, GPNMB, SLC8A3, PKDCC, ZNF746, SLC9D1, SAMD4A, ZBTB46, PSMD10, ATG4A, FGF8, TUT4, SLC22A5, CENPP, ARGLU1, SH3BP4, MFSD6

Link: https://ncbi.nlm.nih.gov/gene/25988
